microRNA set: Nicotinate and nicotinamide metabolism
Species: Homo sapiens
Database: miEAA, KEGG mature

microRNAs (411):
hsa-miR-1255b-5p, hsa-miR-7159-5p, hsa-miR-659-3p, hsa-miR-497-5p, hsa-miR-6765-5p, hsa-miR-4324, hsa-miR-3934-5p, hsa-miR-6819-3p, hsa-miR-3691-3p, hsa-miR-764, hsa-miR-4260, hsa-miR-4716-3p, hsa-miR-29c-3p, hsa-miR-1-3p, hsa-miR-6811-3p, hsa-miR-4269, hsa-miR-181a-5p, hsa-miR-215-5p, hsa-miR-335-5p, hsa-miR-3679-3p, hsa-miR-4504, hsa-miR-1914-5p, hsa-miR-4794, hsa-miR-107, hsa-miR-5089-5p,
hsa-miR-6877-3p, hsa-miR-34a-3p, hsa-miR-30a-5p, hsa-miR-122-5p, hsa-miR-661, hsa-miR-6889-3p, hsa-miR-25-5p, hsa-miR-4669, hsa-miR-5010-3p, hsa-miR-766-3p, hsa-miR-597-5p, hsa-miR-6805-5p, hsa-miR-342-5p, hsa-miR-4537, hsa-miR-4518, hsa-miR-130b-5p, hsa-miR-613, hsa-miR-4723-3p, hsa-miR-6765-3p, hsa-miR-508-5p, hsa-miR-216a-5p, hsa-miR-5004-3p, hsa-miR-221-5p, hsa-miR-658, hsa-miR-92a-3p,
hsa-miR-574-5p, hsa-miR-15b-3p, hsa-miR-421, hsa-miR-4289, hsa-miR-2682-3p, hsa-miR-3116, hsa-miR-491-3p, hsa-miR-615-3p, hsa-miR-4446-5p, hsa-miR-520c-3p, hsa-miR-6512-3p, hsa-miR-6732-5p, hsa-miR-4255, hsa-miR-7704, hsa-miR-3922-3p, hsa-miR-125a-5p, hsa-miR-3156-5p, hsa-miR-567, hsa-miR-4284, hsa-miR-2117, hsa-miR-592, hsa-miR-4665-5p, hsa-miR-302a-5p, hsa-miR-4533, hsa-miR-204-5p,
hsa-miR-4455, hsa-miR-3938, hsa-miR-18a-3p, hsa-miR-550b-2-5p, hsa-miR-5697, hsa-miR-7155-5p, hsa-miR-5590-5p, hsa-miR-6807-5p, hsa-miR-7110-3p, hsa-miR-155-3p, hsa-miR-503-5p, hsa-miR-4801, hsa-miR-6747-3p, hsa-miR-7151-3p, hsa-miR-7161-3p, hsa-miR-504-3p, hsa-miR-548at-5p, hsa-miR-1224-5p, hsa-miR-15b-5p, hsa-miR-218-5p, hsa-miR-329-3p, hsa-miR-26b-5p, hsa-miR-6833-3p, hsa-miR-4474-5p, hsa-miR-5572,
hsa-miR-550a-5p, hsa-miR-221-3p, hsa-miR-186-5p, hsa-miR-1266-5p, hsa-miR-6131, hsa-miR-4503, hsa-miR-6873-3p, hsa-miR-3652, hsa-miR-4482-5p, hsa-miR-34a-5p, hsa-miR-6729-3p, hsa-miR-5006-3p, hsa-miR-4273, hsa-miR-33a-3p, hsa-miR-4797-5p, hsa-miR-328-5p, hsa-miR-297, hsa-miR-6817-3p, hsa-miR-646, hsa-miR-6776-5p, hsa-miR-4320, hsa-miR-6727-3p, hsa-miR-6514-3p, hsa-miR-6830-3p, hsa-miR-1470,
hsa-miR-133a-3p, hsa-miR-2681-3p, hsa-miR-3183, hsa-miR-4524b-5p, hsa-miR-101-5p, hsa-miR-498-5p, hsa-miR-373-3p, hsa-miR-3664-3p, hsa-miR-7846-3p, hsa-miR-455-5p, hsa-miR-192-5p, hsa-miR-150-5p, hsa-miR-6888-5p, hsa-miR-1260a, hsa-miR-503-3p, hsa-miR-148b-3p, hsa-miR-23b-5p, hsa-miR-6795-5p, hsa-miR-6869-5p, hsa-miR-603, hsa-miR-5693, hsa-miR-133b, hsa-miR-138-5p, hsa-miR-4438, hsa-miR-593-5p,
hsa-miR-4697-3p, hsa-miR-590-3p, hsa-miR-3613-3p, hsa-miR-33b-5p, hsa-miR-3160-3p, hsa-miR-6752-3p, hsa-miR-1226-3p, hsa-miR-6842-5p, hsa-miR-6867-5p, hsa-miR-124-3p, hsa-miR-181b-5p, hsa-miR-4786-5p, hsa-miR-6829-3p, hsa-miR-188-3p, hsa-miR-3156-3p, hsa-miR-2276-5p, hsa-miR-125a-3p, hsa-miR-6781-3p, hsa-miR-140-3p, hsa-miR-7703, hsa-miR-4719, hsa-miR-4469, hsa-miR-4711-3p, hsa-miR-4776-3p, hsa-miR-543,
hsa-miR-6744-5p, hsa-miR-511-5p, hsa-miR-375-3p, hsa-miR-6840-5p, hsa-let-7c-5p, hsa-miR-550a-3-5p, hsa-miR-4278, hsa-miR-19b-1-5p, hsa-miR-6079, hsa-miR-3662, hsa-miR-1225-5p, hsa-miR-6736-3p, hsa-miR-4775, hsa-miR-4279, hsa-miR-216b-5p, hsa-miR-6504-3p, hsa-miR-223-5p, hsa-miR-7109-5p, hsa-miR-4763-5p, hsa-miR-1255a, hsa-miR-200c-3p, hsa-miR-542-3p, hsa-miR-422a, hsa-miR-4667-3p, hsa-miR-23a-5p,
hsa-miR-6847-3p, hsa-miR-1305, hsa-miR-2861, hsa-miR-6771-3p, hsa-miR-183-3p, hsa-miR-4738-3p, hsa-miR-21-5p, hsa-miR-32-3p, hsa-miR-331-3p, hsa-miR-6500-3p, hsa-miR-377-5p, hsa-miR-5571-5p, hsa-miR-6835-5p, hsa-miR-3657, hsa-miR-3974, hsa-miR-4789-3p, hsa-miR-4698, hsa-miR-4709-5p, hsa-miR-4803, hsa-miR-6513-3p, hsa-miR-6746-3p, hsa-miR-7977, hsa-miR-106b-5p, hsa-miR-6791-3p, hsa-miR-4689,
hsa-miR-6858-5p, hsa-miR-3941, hsa-miR-6794-5p, hsa-miR-5698, hsa-miR-19b-2-5p, hsa-miR-500a-5p, hsa-miR-3614-5p, hsa-miR-128-3p, hsa-miR-195-5p, hsa-miR-6716-5p, hsa-miR-4328, hsa-miR-1260b, hsa-miR-6751-5p, hsa-miR-425-5p, hsa-miR-4692, hsa-miR-362-3p, hsa-miR-1275, hsa-miR-132-3p, hsa-miR-4659b-5p, hsa-miR-199b-5p, hsa-miR-6516-5p, hsa-miR-3915, hsa-miR-217-5p, hsa-miR-1295a, hsa-miR-664a-5p,
hsa-miR-4477b, hsa-miR-1229-5p, hsa-miR-4735-5p, hsa-miR-5694, hsa-miR-218-1-3p, hsa-miR-1976, hsa-miR-581, hsa-miR-4664-5p, hsa-miR-142-5p, hsa-miR-6717-5p, hsa-miR-423-3p, hsa-miR-98-5p, hsa-miR-6886-3p, hsa-miR-9-5p, hsa-miR-203a-5p, hsa-miR-4265, hsa-miR-3130-5p, hsa-miR-660-3p, hsa-miR-6887-5p, hsa-miR-4672, hsa-miR-450a-2-3p, hsa-miR-6894-3p, hsa-miR-3121-5p, hsa-miR-1295b-5p, hsa-miR-6835-3p,
hsa-miR-206, hsa-miR-619-5p, hsa-miR-4768-3p, hsa-miR-642a-5p, hsa-miR-562, hsa-miR-16-5p, hsa-miR-5699-3p, hsa-miR-1247-3p, hsa-miR-4683, hsa-miR-199a-5p, hsa-miR-3064-3p, hsa-miR-5582-5p, hsa-miR-501-5p, hsa-miR-7156-5p, hsa-miR-7851-3p, hsa-miR-6836-3p, hsa-miR-558, hsa-miR-7-5p, hsa-miR-374b-5p, hsa-miR-8073, hsa-miR-15a-5p, hsa-miR-214-5p, hsa-miR-1912-3p, hsa-miR-3135b, hsa-miR-26a-5p,
hsa-miR-6086, hsa-miR-6885-5p, hsa-miR-383-3p, hsa-miR-6838-5p, hsa-miR-4722-3p, hsa-miR-223-3p, hsa-miR-3960, hsa-miR-4487, hsa-miR-6502-3p, hsa-miR-196a-5p, hsa-miR-4514, hsa-miR-500b-3p, hsa-miR-181c-5p, hsa-miR-6803-5p, hsa-miR-320a-3p, hsa-miR-4731-3p, hsa-miR-29b-3p, hsa-miR-449b-5p, hsa-miR-8072, hsa-miR-4322, hsa-miR-511-3p, hsa-miR-495-5p, hsa-miR-3667-3p, hsa-miR-374a-5p, hsa-miR-377-3p,
hsa-miR-4753-3p, hsa-miR-4715-3p, hsa-miR-6715b-5p, hsa-miR-4252, hsa-miR-6741-5p, hsa-miR-4524a-5p, hsa-miR-19a-5p, hsa-miR-3646, hsa-miR-4430, hsa-miR-4662a-5p, hsa-miR-126-3p, hsa-miR-1200, hsa-miR-5089-3p, hsa-miR-3148, hsa-miR-7110-5p, hsa-miR-424-5p, hsa-miR-6768-5p, hsa-miR-6720-5p, hsa-miR-6716-3p, hsa-miR-4422, hsa-miR-891a-3p, hsa-miR-103a-3p, hsa-miR-4493, hsa-miR-1296-5p, hsa-miR-6506-5p,
hsa-miR-3065-5p, hsa-miR-1227-3p, hsa-miR-4307, hsa-miR-5692a, hsa-miR-4755-5p, hsa-miR-449a, hsa-miR-675-5p, hsa-miR-6848-3p, hsa-miR-8485, hsa-miR-155-5p, hsa-miR-6778-3p, hsa-miR-143-5p, hsa-miR-4485-5p, hsa-miR-4793-5p, hsa-miR-4772-3p, hsa-miR-6849-3p, hsa-miR-455-3p, hsa-miR-1271-3p, hsa-miR-6843-3p, hsa-miR-125b-5p, hsa-miR-136-5p, hsa-miR-4466, hsa-miR-6758-3p, hsa-miR-433-5p, hsa-miR-1224-3p,
hsa-miR-4454, hsa-miR-22-3p, hsa-miR-6814-5p, hsa-miR-4742-5p, hsa-miR-3176, hsa-miR-6740-5p, hsa-miR-23b-3p, hsa-miR-3202, hsa-miR-1304-5p, hsa-miR-147a, hsa-miR-4421, hsa-miR-6892-3p, hsa-miR-4433a-3p, hsa-miR-4768-5p, hsa-miR-484, hsa-miR-6809-3p, hsa-miR-3663-5p, hsa-miR-4296, hsa-miR-544b, hsa-miR-615-5p, hsa-miR-938, hsa-miR-6752-5p, hsa-miR-24-3p, hsa-miR-4452, hsa-miR-4659a-5p,
hsa-miR-767-5p, hsa-miR-33a-5p, hsa-miR-651-3p, hsa-miR-6818-5p, hsa-miR-7856-5p, hsa-miR-6852-5p, hsa-miR-6499-3p, hsa-miR-4793-3p, hsa-miR-6769b-3p, hsa-miR-1228-3p, hsa-miR-193b-3p
